Organism: Homo sapiens
Source: GenCC gene-disease validity submissions

Genes (7):
- MST1 (macrophage stimulating 1): moderate (unknown, Genomics England PanelApp)
- CORO1A (coronin 1A): moderate (autosomal recessive, Genomics England PanelApp)
- IL7 (interleukin 7): supportive (autosomal recessive, Orphanet) PMID:25981006
- CIB1 (calcium and integrin binding 1): supportive (autosomal recessive, Orphanet) PMID:30068544
- RHOH (ras homolog family member H): moderate (autosomal recessive, Genomics England PanelApp)
- TMC6 (transmembrane channel like 6): strong (autosomal recessive, Genomics England PanelApp) PMID:30036492; supportive (autosomal recessive, Orphanet) PMID:12426567
- TMC8 (transmembrane channel like 8): supportive (autosomal recessive, Orphanet) PMID:12426567

Disease: epidermodysplasia verruciformis
Identifier: MONDO:0009176
